Organism: Mus musculus
Source: CellMarker 2.0
Tissue: Stomach
Condition: Gastric Cancer

Marker genes (1):
- Aqp5 (aquaporin 5): review (PMID 34702982)

Cell type: Pyloric cell, Stomach, Gastric Cancer
Papers: Mapping the genomic diaspora of gastric cancer. Nature reviews. Cancer 2021 (PMID 34702982)
